circulatory system process
Danio rerio, FishEnrichr library Phenotype GeneRIF Predicted zscore

Set type: genes predicted for the term from their co-expression with genes already linked to it

Genes (104):
acvrl1, add3a, adgra2, adgrg6, amotl2a, angptl2b, bmp10, boc, cav1, ccdc80, cdh2, cdon, cmlc1, col18a1a, creb3l2, crip2, crispld2, cxcl18b, dpt, dtnba, dusp6, ednraa, egfra, ephb4b, fbn3,
fgf3, fgfrl1a, flncb, fosl2, foxc1a, foxc1b, frem1b, fzd2, gas6, gata5, gata6, gli2a, gli2b, gpc4, gpib, hapln1a, hes1, hmcn2, hspa12b, hspb11, hspb7, ifitm1, igf2bp1, il6st, ism1,
itga5, itga8, itgb1a, jam3b, jdp2b, kank2, kcnh6a, krt8, lama5, lamb1a, lrp5, lrrc39, ltbp3, mcamb, mef2ca, mmp14a, mmp14b, mmp15b, mmp2, msna, msrb3, mvp, myh10, mylk3, myo18ab,
myo1ea, notch1b, nppa, nppb, pdgfrb, piezo1, plod1a, popdc2, ppp2r3a, rnf207b, rock2a, sdc4, socs3a, spry4, stat3, sulf1, tbx18, tbx20, tcf21, tgfb2, tgfb3, tnnt2a, trpv4, unc45b, vclb,
wls, wnt5b, yap1, zbtb16a
